mmu-miR-8090
Mus musculus, DIANA-TarBase v9

Targets supported by HITS-CLIP (4):
- Rpa3 (replication protein A3)
- Map3k14 (mitogen-activated protein kinase kinase kinase 14)
- Ccdc117 (coiled-coil domain containing 117)
- Med25 (mediator complex subunit 25)
